Phenotype: larval abdominal 2 posterior commissure
Species: Drosophila melanogaster
Database: FlyBase phenotype annotations (phenotypic class, or the anatomical structure affected)
Description: Any larval abdominal posterior commissure (FBbt:00001125) that is part of some larval abdominal 2 neuromere (FBbt:00111034).
Identifier: FBbt:00001127
Parent terms: is a larval abdominal posterior commissure; part of larval abdominal 2 neuromere

Genes whose perturbation gives this phenotype (1):
- pnt (pointed): pnt<Δ18> PMID:8244007; pnt<Δ56> PMID:8244007
